microRNA set: mir-630
Organism: Homo sapiens
Source: miEAA, miRBase Family precursor

microRNAs (1):
- hsa-mir-630
